Compound: WAY-382262
Species: Homo sapiens
Database: Probes & Drugs

Targets (5):
- PTPN11 (protein tyrosine phosphatase non-receptor type 11): biochemical pActivity 4.85
- NPSR1 (neuropeptide S receptor 1): biochemical pActivity 4.9
- MAPK1 (mitogen-activated protein kinase 1): biochemical pActivity 4.8
- TSHR (thyroid stimulating hormone receptor): biochemical pActivity 4.6
- RECQL (RecQ like helicase): biochemical pActivity 4.8
